GOBP_GLYCEROL_TRANSMEMBRANE_TRANSPORT
Mus musculus, MSigDB 2026.2.Mm, GO biological process

glycerol transmembrane transport

Exact source: GO:0015793

Members (6):
- Aqp3 (aquaporin 3)
- Aqp9 (aquaporin 9)
- Aqp7 (aquaporin 7)
- Aqp1 (aquaporin 1)
- Aqp11 (aquaporin 11)
- Aqp2 (aquaporin 2)
